Transcription factor: IRF4 (interferon regulatory factor 4)
Species: Homo sapiens
Database: ChEA3 tissue library, upper GI
Content: genes co-expressed with the factor in samples of this tissue

Co-expressed genes (300):
AC007899.3, PF4V1, RP11-15H20.2, TPM3P4, AC021016.7, RPL39P18, POU5F1P5, HSPA8P16, RNF144A, ABC7-42418200C9.1, RP4-758J24.4, AC023283.1, RP1-34B20.4, CTA-268H5.9, NXF4, AC005229.7, RP11-298C3.2, NFYAP1, SMOC1, TSPYL6, RP11-606M12.1, HERC4, SEPTIN7P6, PRAMEF1, RP11-69L16.5,
TDRD6, RPSAP5, RP11-301G23.1, FAM81A, RP11-162A12.3, ELAC1, CNBD1, C1QTNF9, IHO1, KDM4B, POLR1G, FAM86B2, DKKL1, RP11-6J24.3, RP11-4M23.4, CLEC12B, FPGT-TNNI3K, SCGB3A2, RPS10P14, ARHGAP15, RP11-120B7.1, MPP4, HSPA8P8, NAA35, DNASE1,
TATDN3, RP11-57C19.2, RPL15P21, RP11-480N24.4, CETN3, STARD4, AC068533.7, COQ2, AC073072.1, EIF4EBP3, FAM182B, MOSMO, RP11-312J18.5, RIMKLBP2, CASD1, RPSAP8, RP11-851M3.1, HMGB1P1, ACVRL1, ZNF425, PIK3CG, AARD, F10, RP13-580B18.1, FAM133CP,
NRSN2, PABPC1P1, AC074141.1, TRAPPC11, ANKS4B, ZNF417, ST8SIA1, MIOX, TICAM2, NEFM, LYPD8, TAS2R30, CTD-2302E22.1, RPS3AP22, CTU1, HSPE1P2, SWI5, RP11-621K7.1, DEXI, MILR1, AC074019.2, SLC52A2, NOX4, SLC16A6, DIPK1A,
KAZALD1, POLR1HASP, MXD4, RP11-383G6.4, ROBO2, FKBP14, MKRN9P, H2BP2, EFHB, URAHP, VN1R2, CHUK, KRT18P59, NR1H3, DUS4L, RBM19, GALNT17, TYW3, RP5-1028K7.3, CTC-543D15.1, AEBP2, SEC24B, ZIM2, SLC1A6, UBAP1,
SLC6A16, PMS2P4, RP11-352E6.2, SLC22A25, ZBTB9, FGD5P1, LCMT1, PPIL4, ECHDC1, MRPL46, CLLU1, DDIAS, MMP23B, SMYD4, COX6B2, EXTL2, LSMEM1, ABCA1, LYAR, COMMD9, SPIN4, IAH1, BKGD, SULT1C4, RBM41,
ALKBH1, RP11-118F2.2, NOC3L, AMPH, AL365202.1, SMPDL3A, SAYSD1, FLT3LG, DXO, PLA2G4A, RP11-566K19.12, TAX1BP3, RP11-400K9.1, GORASP2, KCTD13, SSBP4, RPL5P30, RPL34P6, DENND4A, PIH1D2, PWP1, CPNE1, CTD-2651B20.5, RPS20P14, PWP2,
XPNPEP2, BCL10, SLC34A2, ASH2L, TMPRSS3, PLD6, MTX3, RABIF, ZYG11B, AC005251.3, DEMA1, IER2, LMCD1, ITGA9, FUOM, GALK2, ZNF350, CDH4, MED30, REXO4, FBXO34, RAVER1, TATDN1, BRINP3, CH507-9B2.5,
MAP4K2, SCN11A, GNB5, KRAS, TCAM1P, SYNGAP1, AC007192.4, TCEAL8, WASH7P, VWA5B1, CIBAR1, C9orf153, COLEC12, PRF1, PNLIPP1, RCOR3, DCAF13, OXA1L, NAA38, CTC-359D24.3, ATG4B, CCDC73, ZNF57, ATPSCKMT, DUSP12,
RABEP1, P4HA3, RPL17P33, RPUSD4, INTS11, RP11-386I23.1, SLC30A8, MST1, NAA25, CEP164, AL354828.1, AC004076.7, ADAMTS7P4, FNDC3B, ZNF212, RPS7P3, SLC23A3, AC136289.1, OR4F13P, ZC3HC1, ZNF511, CRADD, AC074141.3, PSMB8, ARMCX2,
SLC24A3, PFDN2, CBX8, DCPS, HS2ST1, CYP2F1, GLS2, ZNF559, NOA1, CCDC144CP, IGF1, RNF24, KRABD4, EIF2D, IGHVII-28-2, COX7A2L, INSL6, FRZB, ASB18, HIKESHI, SYT12, NLGN4Y, EML5, ZBTB22, DTWD2,
MAP4K1, OTUD6A, HOXA13, PTAR1, POLR2J2, RTN3, ELMOD1, SLC2A8, FOXO4, DTX4, BHLHE22, SETD2, FKBP9P1, TNC, SLC25A38, KDM4A, TMTC2, TYW5, RP3-342P20.2, AC131263.1, WDR24, ITGB3BP, RASA1, MET, MTCYBP14
